negative regulation of excitatory synapse assembly
Sus scrofa, Gene Ontology annotations

Any process that stops, prevents or reduces the frequency, rate or extent of excitatory synapse assembly.

Identifier: GO:1904890
Synonyms: down regulation of excitatory synapse assembly; down regulation of excitatory synapse formation; down-regulation of excitatory synapse assembly; down-regulation of excitatory synapse formation; downregulation of excitatory synapse assembly; downregulation of excitatory synapse formation
Parent terms: is a negative regulation of synapse assembly; is a regulation of excitatory synapse assembly
Regulates: negatively regulates excitatory synapse assembly
Aspect: biological process
Evidence codes: IBA biological aspect of ancestor

Genes annotated directly (1):
- PTPN13 (protein tyrosine phosphatase non-receptor type 13): involved in, IBA
